leukotriene signaling pathway
Danio rerio, Gene Ontology annotations

A G protein-coupled receptor signaling pathway initiated by leukotriene binding to its receptor on the surface of a target cell, and ending with the regulation of a downstream cellular process.

Identifier: GO:0061737
Parent terms: is a G protein-coupled receptor signaling pathway
Aspect: biological process
Evidence codes: IEA electronic annotation

Genes annotated directly (3):
- ltb4r2a (leukotriene B4 receptor 2a): involved in, IEA
- ltb4r2b (leukotriene B4 receptor 2b): involved in, IEA
- zgc:194202 (zgc:194202): involved in, IEA
